# BIOCARTA_EIF_PATHWAY

Organism: Homo sapiens
Source: MSigDB 2026.2.Hs, BioCarta pathways

Eukaryotic protein translation. The scanning translation initiation model suggests that 40S ribosomal subunit preloaded with factors bind to the 5 end of the mRNA near the cap. The 48S subunit moves along the mRNA until it finds the initiation triplet and in complex with tRNA and 60S subunit formed the first peptide bond. Translation control is mostly regulated at the protein initiation step through translation initiation factors such as eIF2 or eIF4.

Members (16):
- EIF6 (eukaryotic translation initiation factor 6)
- EIF4G2 (eukaryotic translation initiation factor 4 gamma 2)
- EIF4A2 (eukaryotic translation initiation factor 4A2)
- EEF2 (eukaryotic translation elongation factor 2)
- EIF4E (eukaryotic translation initiation factor 4E)
- EIF5 (eukaryotic translation initiation factor 5)
- EIF1 (eukaryotic translation initiation factor 1)
- EIF2S1 (eukaryotic translation initiation factor 2 subunit alpha)
- EIF2S2 (eukaryotic translation initiation factor 2 subunit beta)
- EIF4G1 (eukaryotic translation initiation factor 4 gamma 1)
- EIF4G3 (eukaryotic translation initiation factor 4 gamma 3)
- EIF2S3 (eukaryotic translation initiation factor 2 subunit gamma)
- EIF1AX (eukaryotic translation initiation factor 1A X-linked)
- EIF4A1 (eukaryotic translation initiation factor 4A1)
- EIF3A (eukaryotic translation initiation factor 3 subunit A)
- EEF2K (eukaryotic elongation factor 2 kinase)
